microRNA set: GO0045840 positive regulation of mitosis
Species: Rattus norvegicus
Database: miEAA, miRWalk GO mature

microRNAs (3):
rno-miR-206-3p rno-miR-1-3p rno-miR-320-3p
